microRNA set: Brain Ischemia
Species: Rattus norvegicus
Database: miEAA, miRWalk Diseases mature

microRNAs (1):
rno-miR-21-5p
